# Malignant Pancreatic Insulinoma

Organism: Homo sapiens
Source: DisGeNET, all sources
Class: Neoplastic Process

Score below 0.1, mostly text-mined (6):
CDKN2A, INS, EPCAM, MEN1, MRC1, SST

UMLS: C4721412
